# ZNF143 (zinc finger protein 143)

Organism: Homo sapiens
Source: TransmiR v3, ChIP-seq

Level 1: binding at a predicted promoter (415):
hsa-let-7a-1, hsa-let-7a-2, hsa-let-7c, hsa-let-7d, hsa-let-7e, hsa-let-7f-1, hsa-let-7f-2, hsa-let-7i, hsa-mir-100, hsa-mir-10392, hsa-mir-10393, hsa-mir-10394, hsa-mir-10395, hsa-mir-10396a, hsa-mir-10396b, hsa-mir-10397, hsa-mir-10398, hsa-mir-10399, hsa-mir-10400, hsa-mir-10401, hsa-mir-10523, hsa-mir-10525, hsa-mir-10526, hsa-mir-106b, hsa-mir-10a,
hsa-mir-11399, hsa-mir-11401, hsa-mir-1179, hsa-mir-1181, hsa-mir-1199, hsa-mir-1200, hsa-mir-1205, hsa-mir-1206, hsa-mir-1207, hsa-mir-1208, hsa-mir-12114, hsa-mir-12115, hsa-mir-12119, hsa-mir-12120, hsa-mir-12121, hsa-mir-12122, hsa-mir-12126, hsa-mir-12127, hsa-mir-12128, hsa-mir-12132, hsa-mir-12135, hsa-mir-12136, hsa-mir-1224, hsa-mir-1225, hsa-mir-1228,
hsa-mir-1229, hsa-mir-1233-2, hsa-mir-1234, hsa-mir-1237, hsa-mir-124-3, hsa-mir-1243, hsa-mir-1244-1, hsa-mir-1258, hsa-mir-125a, hsa-mir-125b-1, hsa-mir-125b-2, hsa-mir-128-2, hsa-mir-1284, hsa-mir-1290, hsa-mir-1291, hsa-mir-1302-10, hsa-mir-1302-2, hsa-mir-1302-3, hsa-mir-1302-5, hsa-mir-1302-9, hsa-mir-1303, hsa-mir-130a, hsa-mir-130b, hsa-mir-132, hsa-mir-137,
hsa-mir-138-1, hsa-mir-139, hsa-mir-142, hsa-mir-144, hsa-mir-146b, hsa-mir-1470, hsa-mir-151b, hsa-mir-152, hsa-mir-153-1, hsa-mir-1538, hsa-mir-15a, hsa-mir-16-1, hsa-mir-17, hsa-mir-181c, hsa-mir-181d, hsa-mir-1843, hsa-mir-18a, hsa-mir-190a, hsa-mir-191, hsa-mir-1910, hsa-mir-192, hsa-mir-193a, hsa-mir-193b, hsa-mir-194-2, hsa-mir-195,
hsa-mir-196a-1, hsa-mir-196a-2, hsa-mir-197, hsa-mir-19a, hsa-mir-19b-1, hsa-mir-203b, hsa-mir-204, hsa-mir-205, hsa-mir-2052, hsa-mir-20a, hsa-mir-212, hsa-mir-218-2, hsa-mir-219a-1, hsa-mir-23a, hsa-mir-23b, hsa-mir-24-1, hsa-mir-24-2, hsa-mir-25, hsa-mir-2682, hsa-mir-26b, hsa-mir-27a, hsa-mir-27b, hsa-mir-301b, hsa-mir-30c-1, hsa-mir-30e,
hsa-mir-3116-2, hsa-mir-3122, hsa-mir-3124, hsa-mir-3125, hsa-mir-3127, hsa-mir-3128, hsa-mir-3134, hsa-mir-3139, hsa-mir-3147, hsa-mir-3155b, hsa-mir-3158-2, hsa-mir-3159, hsa-mir-3179-2, hsa-mir-3180-1, hsa-mir-3180-2, hsa-mir-3180-3, hsa-mir-3180-4, hsa-mir-3180-5, hsa-mir-3183, hsa-mir-3185, hsa-mir-3188, hsa-mir-3190, hsa-mir-3191, hsa-mir-3195, hsa-mir-3197,
hsa-mir-3200, hsa-mir-320b-1, hsa-mir-320b-2, hsa-mir-320e, hsa-mir-330, hsa-mir-335, hsa-mir-33a, hsa-mir-33b, hsa-mir-340, hsa-mir-342, hsa-mir-34a, hsa-mir-3529, hsa-mir-3609, hsa-mir-3610, hsa-mir-3613, hsa-mir-3615, hsa-mir-3622a, hsa-mir-3648-1, hsa-mir-3648-2, hsa-mir-3649, hsa-mir-365a, hsa-mir-3663, hsa-mir-3667, hsa-mir-3678, hsa-mir-3679,
hsa-mir-3680-2, hsa-mir-3686, hsa-mir-3692, hsa-mir-3714, hsa-mir-371b, hsa-mir-375, hsa-mir-378d-1, hsa-mir-378e, hsa-mir-378i, hsa-mir-3919, hsa-mir-3925, hsa-mir-3928, hsa-mir-3939, hsa-mir-3943, hsa-mir-422a, hsa-mir-425, hsa-mir-4254, hsa-mir-4255, hsa-mir-4256, hsa-mir-4257, hsa-mir-4267, hsa-mir-4273, hsa-mir-4279, hsa-mir-4281, hsa-mir-4285,
hsa-mir-4294, hsa-mir-4301, hsa-mir-4322, hsa-mir-4323, hsa-mir-4427, hsa-mir-4429, hsa-mir-4433b, hsa-mir-4442, hsa-mir-4443, hsa-mir-4444-1, hsa-mir-4450, hsa-mir-4465, hsa-mir-4471, hsa-mir-4477a, hsa-mir-4477b, hsa-mir-4478, hsa-mir-4481, hsa-mir-4492, hsa-mir-449a, hsa-mir-449b, hsa-mir-449c, hsa-mir-4505, hsa-mir-4508, hsa-mir-4513, hsa-mir-4514,
hsa-mir-4515, hsa-mir-4519, hsa-mir-451a, hsa-mir-451b, hsa-mir-4520-2, hsa-mir-4521, hsa-mir-4530, hsa-mir-4531, hsa-mir-4638, hsa-mir-4640, hsa-mir-4642, hsa-mir-4660, hsa-mir-4665, hsa-mir-4666b, hsa-mir-4667, hsa-mir-4669, hsa-mir-4671, hsa-mir-4674, hsa-mir-4678, hsa-mir-4685, hsa-mir-4687, hsa-mir-4690, hsa-mir-4692, hsa-mir-4695, hsa-mir-4697,
hsa-mir-4701, hsa-mir-4710, hsa-mir-4712, hsa-mir-4714, hsa-mir-4726, hsa-mir-4729, hsa-mir-4732, hsa-mir-4734, hsa-mir-4737, hsa-mir-4739, hsa-mir-4740, hsa-mir-4741, hsa-mir-4746, hsa-mir-4748, hsa-mir-4754, hsa-mir-4755, hsa-mir-4762, hsa-mir-4767, hsa-mir-4784, hsa-mir-4793, hsa-mir-4796, hsa-mir-4797, hsa-mir-4800, hsa-mir-4802, hsa-mir-483,
hsa-mir-486-1, hsa-mir-491, hsa-mir-497, hsa-mir-4999, hsa-mir-5002, hsa-mir-5087, hsa-mir-5188, hsa-mir-5194, hsa-mir-548aa-2, hsa-mir-548ah, hsa-mir-548ai, hsa-mir-548aq, hsa-mir-548ay, hsa-mir-548b, hsa-mir-548d-2, hsa-mir-548f-3, hsa-mir-548n, hsa-mir-548o, hsa-mir-548s, hsa-mir-548u, hsa-mir-548v, hsa-mir-548x-2, hsa-mir-551a, hsa-mir-5571, hsa-mir-563,
hsa-mir-564, hsa-mir-568, hsa-mir-5680, hsa-mir-5684, hsa-mir-5687, hsa-mir-5689, hsa-mir-5690, hsa-mir-5692c-2, hsa-mir-5703, hsa-mir-5704, hsa-mir-5708, hsa-mir-5787, hsa-mir-581, hsa-mir-583, hsa-mir-585, hsa-mir-592, hsa-mir-604, hsa-mir-6068, hsa-mir-607, hsa-mir-6073, hsa-mir-6077, hsa-mir-6080, hsa-mir-6081, hsa-mir-6083, hsa-mir-6090,
hsa-mir-612, hsa-mir-6129, hsa-mir-6132, hsa-mir-615, hsa-mir-616, hsa-mir-626, hsa-mir-635, hsa-mir-638, hsa-mir-639, hsa-mir-642a, hsa-mir-648, hsa-mir-6504, hsa-mir-6505, hsa-mir-651, hsa-mir-6511a-2, hsa-mir-658, hsa-mir-661, hsa-mir-6724-1, hsa-mir-6724-2, hsa-mir-6724-3, hsa-mir-6724-4, hsa-mir-6729, hsa-mir-6730, hsa-mir-6731, hsa-mir-6736,
hsa-mir-6737, hsa-mir-6756, hsa-mir-6760, hsa-mir-6770-2, hsa-mir-6772, hsa-mir-6773, hsa-mir-6777, hsa-mir-6780a, hsa-mir-6782, hsa-mir-6784, hsa-mir-6787, hsa-mir-6788, hsa-mir-6793, hsa-mir-6796, hsa-mir-6799, hsa-mir-6810, hsa-mir-6813, hsa-mir-6815, hsa-mir-6828, hsa-mir-6829, hsa-mir-6842, hsa-mir-6859-2, hsa-mir-6870, hsa-mir-6871, hsa-mir-6881,
hsa-mir-6887, hsa-mir-6892, hsa-mir-7-2, hsa-mir-7-3, hsa-mir-711, hsa-mir-7112, hsa-mir-7151, hsa-mir-7152, hsa-mir-7155, hsa-mir-7161, hsa-mir-759, hsa-mir-769, hsa-mir-7703, hsa-mir-7854, hsa-mir-7855, hsa-mir-7977, hsa-mir-8057, hsa-mir-8059, hsa-mir-8063, hsa-mir-8065, hsa-mir-8067, hsa-mir-8070, hsa-mir-8075, hsa-mir-8082, hsa-mir-8085,
hsa-mir-874, hsa-mir-885, hsa-mir-9-2, hsa-mir-9-3, hsa-mir-92a-1, hsa-mir-93, hsa-mir-938, hsa-mir-9500, hsa-mir-98, hsa-mir-9851, hsa-mir-9900, hsa-mir-9903, hsa-mir-9986, hsa-mir-99a, hsa-mir-99b

Level 2: binding at a promoter supported by high-throughput data (435):
hsa-mir-4688, hsa-mir-6873, hsa-mir-6511b-2, hsa-mir-6794, hsa-mir-4485, hsa-mir-3164, hsa-mir-6879, hsa-mir-4681, hsa-mir-1273c, hsa-mir-4292, hsa-mir-3656, hsa-mir-6862-2, hsa-mir-873, hsa-mir-3677, hsa-mir-4503, hsa-mir-203a, hsa-mir-146a, hsa-mir-548ar, hsa-mir-3162, hsa-mir-361, hsa-mir-1909, hsa-mir-3146, hsa-mir-151a, hsa-mir-4523, hsa-mir-548e,
hsa-mir-196b, hsa-mir-3160-1, hsa-mir-6874, hsa-mir-484, hsa-mir-6832, hsa-mir-6834, hsa-mir-378d-2, hsa-mir-3158-1, hsa-mir-548am, hsa-mir-3137, hsa-mir-4287, hsa-mir-101-2, hsa-mir-6840, hsa-mir-499a, hsa-mir-6125, hsa-mir-4512, hsa-mir-6770-3, hsa-mir-6812, hsa-mir-6516, hsa-mir-6802, hsa-mir-4525, hsa-mir-4446, hsa-mir-1292, hsa-mir-941-5, hsa-mir-4449,
hsa-mir-6776, hsa-mir-1301, hsa-mir-4764, hsa-mir-548a-3, hsa-mir-4434, hsa-mir-6726, hsa-mir-4474, hsa-mir-3181, hsa-mir-6806, hsa-mir-628, hsa-mir-503, hsa-mir-7150, hsa-mir-1226, hsa-mir-6751, hsa-mir-4756, hsa-mir-6824, hsa-mir-765, hsa-mir-548aw, hsa-mir-4664, hsa-mir-6837, hsa-mir-4799, hsa-mir-659, hsa-mir-3936, hsa-mir-3680-1, hsa-mir-3163,
hsa-mir-6850, hsa-mir-6836, hsa-mir-6514, hsa-mir-5006, hsa-mir-4744, hsa-mir-876, hsa-mir-591, hsa-mir-15b, hsa-mir-2116, hsa-mir-942, hsa-mir-4653, hsa-mir-1285-1, hsa-mir-1914, hsa-mir-933, hsa-mir-637, hsa-mir-6855, hsa-mir-92b, hsa-mir-6133, hsa-mir-3654, hsa-mir-7111, hsa-mir-6872, hsa-mir-7705, hsa-mir-1204, hsa-mir-4750, hsa-mir-6785,
hsa-mir-6844, hsa-mir-576, hsa-mir-6889, hsa-mir-6791, hsa-mir-3652, hsa-mir-3192, hsa-mir-6865, hsa-mir-3655, hsa-mir-141, hsa-mir-601, hsa-mir-5587, hsa-mir-3611, hsa-mir-5094, hsa-mir-6853, hsa-mir-5584, hsa-mir-548j, hsa-mir-6738, hsa-mir-6847, hsa-mir-1908, hsa-mir-4707, hsa-mir-6804, hsa-mir-6124, hsa-mir-7856, hsa-mir-4727, hsa-mir-4743,
hsa-mir-4295, hsa-mir-1288, hsa-mir-3941, hsa-mir-4511, hsa-mir-7110, hsa-mir-6750, hsa-mir-6826, hsa-mir-555, hsa-mir-624, hsa-mir-4447, hsa-mir-6894, hsa-mir-4498, hsa-mir-6878, hsa-mir-6798, hsa-mir-641, hsa-mir-4706, hsa-mir-6764, hsa-mir-6831, hsa-mir-6789, hsa-mir-148b, hsa-mir-542, hsa-mir-3173, hsa-let-7g, hsa-mir-4699, hsa-mir-558,
hsa-mir-3202-1, hsa-mir-6734, hsa-mir-625, hsa-mir-4500, hsa-mir-2278, hsa-mir-6866, hsa-mir-7109, hsa-mir-550a-1, hsa-mir-1825, hsa-mir-6877, hsa-mir-5001, hsa-mir-6845, hsa-mir-4745, hsa-mir-5090, hsa-mir-579, hsa-mir-4312, hsa-mir-6851, hsa-mir-3651, hsa-mir-3662, hsa-mir-6769b, hsa-mir-2861, hsa-mir-6775, hsa-mir-6814, hsa-mir-4641, hsa-mir-8072,
hsa-mir-4771-2, hsa-mir-1302-4, hsa-mir-548o-2, hsa-mir-3618, hsa-mir-4753, hsa-mir-941-3, hsa-mir-544b, hsa-mir-6825, hsa-mir-3179-4, hsa-mir-6769a, hsa-mir-95, hsa-mir-4438, hsa-mir-6862-1, hsa-mir-1322, hsa-mir-636, hsa-mir-6859-3, hsa-mir-1183, hsa-mir-1266, hsa-mir-643, hsa-mir-4657, hsa-mir-6786, hsa-mir-548d-1, hsa-mir-4786, hsa-mir-943, hsa-mir-1276,
hsa-mir-6754, hsa-mir-550a-3, hsa-mir-6790, hsa-mir-6797, hsa-mir-4315-2, hsa-mir-6752, hsa-mir-6821, hsa-mir-548ac, hsa-mir-6800, hsa-mir-3620, hsa-mir-630, hsa-mir-3621, hsa-mir-186, hsa-mir-611, hsa-mir-6506, hsa-mir-6884, hsa-mir-3155a, hsa-mir-3684, hsa-mir-4467, hsa-mir-1296, hsa-mir-551b, hsa-mir-621, hsa-mir-6781, hsa-mir-647, hsa-mir-3177,
hsa-mir-922, hsa-mir-6743, hsa-mir-4435-2, hsa-mir-6780b, hsa-mir-1539, hsa-mir-6753, hsa-mir-664b, hsa-mir-5572, hsa-mir-7843, hsa-mir-4723, hsa-mir-8485, hsa-mir-4315-1, hsa-mir-6838, hsa-mir-1469, hsa-mir-4722, hsa-mir-3130-2, hsa-mir-5091, hsa-mir-1253, hsa-mir-1271, hsa-mir-941-1, hsa-mir-6869, hsa-mir-16-2, hsa-mir-6808, hsa-mir-30d, hsa-mir-3153,
hsa-mir-1238, hsa-mir-6848, hsa-mir-5009, hsa-mir-6511b-1, hsa-mir-6749, hsa-mir-3142, hsa-mir-7108, hsa-mir-6852, hsa-mir-3064, hsa-mir-3653, hsa-mir-29c, hsa-mir-6893, hsa-mir-187, hsa-mir-4672, hsa-mir-5706, hsa-mir-6817, hsa-mir-644a, hsa-mir-6739, hsa-mir-4728, hsa-mir-3960, hsa-mir-1976, hsa-mir-4424, hsa-mir-5088, hsa-mir-4453, hsa-mir-4499,
hsa-mir-640, hsa-mir-586, hsa-mir-3917, hsa-mir-4709, hsa-mir-3607, hsa-mir-1273d, hsa-mir-5581, hsa-mir-4738, hsa-mir-4721, hsa-mir-5187, hsa-mir-761, hsa-mir-5682, hsa-mir-4775, hsa-mir-3116-1, hsa-mir-4677, hsa-mir-6741, hsa-mir-4730, hsa-mir-632, hsa-mir-7976, hsa-mir-940, hsa-mir-4782, hsa-mir-6849, hsa-mir-6512, hsa-mir-6728, hsa-mir-675,
hsa-mir-7106, hsa-mir-2110, hsa-mir-941-2, hsa-mir-3614, hsa-mir-4663, hsa-mir-103a-1, hsa-mir-6859-1, hsa-mir-6766, hsa-mir-593, hsa-mir-4673, hsa-mir-1180, hsa-mir-450b, hsa-mir-7851, hsa-mir-4517, hsa-mir-6719, hsa-mir-3165, hsa-mir-3922, hsa-mir-7706, hsa-mir-3938, hsa-mir-6857, hsa-mir-3157, hsa-mir-937, hsa-mir-4637, hsa-mir-1293, hsa-mir-6861,
hsa-mir-6511a-1, hsa-mir-941-4, hsa-mir-128-1, hsa-mir-4647, hsa-mir-6888, hsa-mir-2277, hsa-mir-3189, hsa-mir-6854, hsa-mir-1236, hsa-mir-6070, hsa-mir-4644, hsa-mir-4655, hsa-mir-6515, hsa-mir-3121, hsa-mir-32, hsa-mir-5047, hsa-mir-454, hsa-mir-4326, hsa-mir-548al, hsa-mir-8077, hsa-mir-6868, hsa-mir-548k, hsa-mir-3176, hsa-mir-762, hsa-mir-3138,
hsa-mir-6513, hsa-mir-22, hsa-mir-6501, hsa-mir-6748, hsa-mir-6890, hsa-mir-6723, hsa-mir-147b, hsa-mir-6823, hsa-mir-4751, hsa-mir-378j, hsa-mir-6816, hsa-mir-2467, hsa-mir-1302-11, hsa-mir-4473, hsa-mir-30b, hsa-mir-450a-1, hsa-mir-4448, hsa-mir-4320, hsa-mir-4720, hsa-mir-4761, hsa-mir-6803, hsa-mir-1278, hsa-mir-939, hsa-mir-6882, hsa-mir-301a,
hsa-mir-3910-2, hsa-mir-1307, hsa-mir-200c, hsa-mir-5089, hsa-mir-6885, hsa-mir-4441, hsa-mir-1286, hsa-mir-4651, hsa-mir-383, hsa-mir-671, hsa-mir-424, hsa-mir-3940, hsa-mir-1306, hsa-mir-1227, hsa-mir-4765, hsa-mir-6895, hsa-mir-21, hsa-mir-1343, hsa-mir-6856, hsa-mir-339, hsa-mir-548bb, hsa-mir-6508, hsa-mir-6758, hsa-mir-4768, hsa-mir-6759,
hsa-mir-3115, hsa-mir-455, hsa-mir-4749, hsa-mir-580, hsa-mir-3657, hsa-mir-3133, hsa-mir-6846, hsa-mir-553, hsa-mir-4639, hsa-mir-4804, hsa-mir-3150a, hsa-mir-4777, hsa-mir-3929, hsa-mir-3140, hsa-mir-6864, hsa-mir-7114, hsa-mir-6801, hsa-mir-4779, hsa-mir-505, hsa-mir-590, hsa-mir-3926-1, hsa-mir-6084, hsa-mir-6770-1, hsa-mir-29b-2, hsa-mir-4781,
hsa-mir-450a-2, hsa-mir-3179-1, hsa-mir-4435-1, hsa-mir-4440, hsa-mir-320a, hsa-mir-1248, hsa-mir-6755, hsa-mir-5697, hsa-mir-7156, hsa-mir-550a-2
